Gene list: negative regulation of T cell proliferation
Species: Homo sapiens
Database: Harmonizome dataset GO Biological Process Annotations 2023
Description: Any process that stops, prevents or reduces the rate or extent of T cell proliferation. (Gene Ontology, GO_0042130)
Link: http://amigo.geneontology.org/amigo/term/GO_0042130
Set type: biological process
Association: gene-biological process associations from curated gene annotations
Measurement: association by literature curation

Genes (37):
- PRNP (prion protein (Kanno blood group))
- SPN (sialophorin)
- CR1 (complement C3b/C4b receptor 1 (Knops blood group))
- TNFRSF21 (TNF receptor superfamily member 21)
- SDC4 (syndecan 4)
- IL4I1 (interleukin 4 induced 1)
- LILRB2 (leukocyte immunoglobulin like receptor B2)
- TNFRSF14 (TNF receptor superfamily member 14)
- GPNMB (glycoprotein nmb)
- RC3H1 (ring finger and CCCH-type domains 1)
- SCRIB (scribble planar cell polarity protein)
- PDCD1LG2 (programmed cell death 1 ligand 2)
- LILRB1 (leukocyte immunoglobulin like receptor B1)
- VSIG4 (V-set and immunoglobulin domain containing 4)
- LGALS9 (galectin 9)
- HLA-DRB1 (major histocompatibility complex, class II, DR beta 1)
- CEBPB (CCAAT enhancer binding protein beta)
- PRKAR1A (protein kinase cAMP-dependent type I regulatory subunit alpha)
- PLA2G2A (phospholipase A2 group IIA)
- IL10 (interleukin 10)
- DLG5 (discs large MAGUK scaffold protein 5)
- GLMN (glomulin)
- CRTAM (cytotoxic and regulatory T cell molecule)
- PLA2G2E (phospholipase A2 group IIE)
- PLA2G2F (phospholipase A2 group IIF)
- BTN2A2 (butyrophilin subfamily 2 member A2)
- SFTPD (surfactant protein D)
- CD86 (CD86 molecule)
- PLA2G2D (phospholipase A2 group IID)
- CD80 (CD80 molecule)
- VTCN1 (V-set domain containing T cell activation inhibitor 1)
- ARG1 (arginase 1)
- LILRB4 (leukocyte immunoglobulin like receptor B4)
- PLA2G5 (phospholipase A2 group V)
- CD274 (CD274 molecule)
- HLA-G (major histocompatibility complex, class I, G)
- FOXP3 (forkhead box P3)
